Organism: Homo sapiens
Source: miEAA, GO Annotations indirect mature

microRNAs (18):
- hsa-miR-7160-5p
- hsa-miR-92b-3p
- hsa-miR-4478
- hsa-miR-6771-5p
- hsa-miR-6893-5p
- hsa-miR-1827
- hsa-miR-3929
- hsa-miR-4768-3p
- hsa-miR-4691-3p
- hsa-miR-4649-3p
- hsa-miR-665
- hsa-miR-4722-5p
- hsa-miR-6746-5p
- hsa-miR-6808-5p
- hsa-miR-940
- hsa-miR-7977
- hsa-miR-485-5p
- hsa-miR-6884-5p

microRNA set: tripeptide import across plasma membrane (GO:0140207)
